Organism: Homo sapiens
Source: ChEA3 tissue library, urinary
Content: genes co-expressed with the factor in samples of this tissue

Co-expressed genes (300):
ZNF765, ZNF8, ZNF470, C12orf76, ZNF568, MTO1, ZNF814, ZNF26, TCEANC2, ZNF829, TMEM236, GK5, ZNF506, ZNF264, OPRD1, FAM221A, CEP43, CTCFL, AP4S1, ZNF674, ZNF774, ZNF891, ZNF268, RP11-226E21.4, SCAI,
ZNF793, HNRNPA1P54, ZBTB8B, KCNB1, FAM227A, MAPKAPK5, SMG1P7, KIR3DX1, HINFP, DNAL1, XPNPEP3, PAAF1, ZNF587, RP11-551L14.4, ZNF557, SLC27A5, CA5B, ZNF726, PDE12, ZNF548, BCAS4, ZNF329, MPV17L, RBM28, RAD51D,
ZNF429, ZNF273, A1BG, OR7D2, AC004813.1, C2orf81, C3orf62, ZNF431, RP11-111M22.2, LRCH3, ZNF383, FRRS1L, RP11-386I23.1, RP11-307A17.2, ZNF675, PXMP4, ORC4, SAG, SSTR2, ZNF70, ZNF382, CATSPERB, CFAP107, ZNF605, LINC02210,
MLANA, ZNF37BP, RP11-169L17.3, ZNF546, ZNF283, TOR1AIP2, LRIG2, THAP6, CTD-2554C21.2, EFCAB11, AGO3, USP8, KCNA7, ZNF490, ZBTB25, ADGRD2, CLN5, ZNF347, PSMG4, GOSR1, SLC26A8, SLC35A3, GFOD2, ZNF169, C2orf92,
ZNF345, SFT2D2, GALR1, GTF2IP7, AP5S1, HELB, RP11-586D19.1, ARL17B, ELMOD3, CRX, CIMIP5, TAF8, C5AR2, GPR82, ZFP14, PIGL, SLC60A2, CASP16P, ZNF483, SLC25A45, OLA1P3, CATSPER2, P2RX5-TAX1BP3, AF111168.1, RP11-44F14.1,
ZNF788P, SAR1B, DELEC1, RPS6KA5, SCAND2P, TLCD2, CTD-2026D20.3, CFLAR, MTPAP, ZNF714, SPP2, RP11-526A4.1, KIAA2012, DMBT1L1, WTIP, ZNF430, RP11-286N22.8, CSPG4P12, PTGES3L, HCAR1, VPS53, CHST6, PCBD2, MYCBPAP, FAM9C,
ZNF519, ZNF200, SLC25A53, FBXO48, BEND2, RAD9B, SLC25A16, ZNF397, ZNF619, ALG9, KIAA1328, CEACAM8, CTD-3006G17.2, ZNF562, CHST12, DRC8, HEMK1, CA6, HERC4, GTF2IRD2, ZNF234, DRAXIN, ZNF99, TCEANC, ZNF445,
MORN3, SVOP, SEPTIN14, DNAAF1, SLC24A4, RILPL1, DNAJC24, RNFT2, DLEU1, FCAR, BCL2L14, CYP1A2, ZNF843, CTD-2206N4.4, PCDHA9, SIGLEC10, MRPS17P1, ZNF556, FAM186A, TMEM67, ZNF225, CYB5R5, NOPCHAP1, NPFFR1, CTD-2245F17.3,
WDR31, ZNF766, DNAJB7, ZNF20, NLRP12, ZBTB8A, DNAH2, ZNF570, ZC3H12D, TSLIG3C, MRNIP, TAS2R4, ATP6V0A2, ASB18, NRDE2, PROX2, GFI1B, HOATZ, TMEM266, AACS, ZNF677, AC156455.2, SMYD4, BMS1P1, RILPL2,
ART3, GABPB2, SV2C, CTRC, ZKSCAN3, RPAP2, ZNF19, ECT2L, S100PBP, TRAPPC2, PLEKHD1, ANGEL2, ARIH1, FUT2, METTL6, RDH13, ZNF621, POLR2J3, IARS2P1, ZNF426, CROCCP3, WHAMMP3, HAMP, PCSK7, AMD1P4,
CFAP97D1, DFFB, CNKSR3, TYW5, ZNF660, CCDC125, ZNF844, KCTD19, SOD2, SLC5A5, MOGAT3, CTD-2521M24.4, TPTE2P2, SLC19A4P, LRRD1, STRC, OTUD6A, RP1-217P22.2, CCDC38, ETF1P2, EP400P1, CYP2B7P, ABHD1, NPIPB4, ZBTB3,
VMAC, NCBP3, NOS2P3, SERPINA10, ZNF713, CSF2RA, UQCRHL, TMEM182, EFCAB5, AC105339.1, IZUMO2, METTL21A, CA5A, BMPR1A, SPN, USP49, DZANK1, RP11-1016B18.1, NIBAN3, BTBD18, ZNHIT3, MYH7B, TTYH1, SPATA31C1, AL354828.1

Transcription factor: ZNF549 (zinc finger protein 549)
